microRNA set: TUSC7
Species: Homo sapiens
Database: miEAA, NPInter mature

microRNAs (2):
hsa-miR-449a, hsa-miR-224-5p
